Disease: benign recurrent intrahepatic cholestasis 1
Species: Saccharomyces cerevisiae S288C
Database: Alliance of Genome Resources disease annotations
Description: A benign recurrent intrahepatic cholestasis characterized by typically autosomal recessive inheritance that has material basis in mutation in the ATP8B1 gene on chromosome 18q.
Identifier: DOID:0070231
Synonyms: BENIGN RECURRENT INTRAHEPATIC CHOLESTASIS TYPE 1; BRIC1; BRIC type 1; Summerskill syndrome
Parent terms: is a autosomal recessive disease; is a benign recurrent intrahepatic cholestasis
Evidence codes: IEA electronic annotation

Associated genes (1):
- DNF1 (aminophospholipid-translocating P4-type ATPase DNF1): implicated via orthology, IEA based on ATP8B1 (Hsa)
